FLUDARABINE
Homo sapiens, Harmonizome dataset DGIdb Drug Targets 2026

Link: https://dgidb.org/results?searchType=drug&searchTerms=FLUDARABINE
Set type: drug
Association: protein-drug associations by data aggregation and curation
Measurement: association by data aggregation

Genes (32):
SULT2B1, IKZF1, POLA1, ADH1A, CXCL12, RRM1, PRIM2, POLE2, POLD3, POLE3, POLD4, POLD2, PRIM1, POLA2, POLE, SLC22A12, RRM2, POLD1, DCK, RRM2B, SLC29A1, CD40, CYP2E1, MPO, XIAP,
ADA, BAX, SLCO1B1, ATM, PIK3CG, SMAD3, NFE2L2
